ZNF853
Homo sapiens, miEAA, miRTarBase mature

microRNAs (11):
- hsa-miR-1272
- hsa-miR-3165
- hsa-miR-3190-3p
- hsa-miR-3682-3p
- hsa-miR-4502
- hsa-miR-6079
- hsa-miR-671-5p
- hsa-miR-6828-5p
- hsa-miR-6880-5p
- hsa-miR-8069
- hsa-miR-8071
